# negative regulation of tumor necrosis factor (ligand) superfamily member 11 production

Organism: Bos taurus
Source: Gene Ontology annotations
Aspect: biological process
Evidence codes: IDA direct assay

Any process that stops, prevents or reduces the frequency, rate or extent of tumor necrosis factor (ligand) superfamily member 11 production.

Genes annotated directly (1):
- LTF (lactotransferrin): involved in, IDA (occurs in bone marrow cell; occurs in osteoblast) PMID:15166119

Identifier: GO:2000308
Synonyms: negative regulation of RANKL production; negative regulation of TNFSF11 production
Parent terms: is a negative regulation of tumor necrosis factor superfamily cytokine production; is a regulation of tumor necrosis factor (ligand) superfamily member 11 production
Regulates: negatively regulates tumor necrosis factor (ligand) superfamily member 11 production
